TG(18:1(9Z)/20:2n6/22:5(7Z,10Z,13Z,16Z,19Z))
Homo sapiens, Harmonizome dataset HMDB Metabolites of Enzymes

Link: http://www.hmdb.ca/metabolites/HMDB50058
Set type: metabolite
Association: protein-metabolite associations by manual literature curation
Measurement: association by literature curation

Genes (34):
APOA1 APOA4 APOA5 APOB APOC3 APOE CD36 CEL CES1 CETP CPT1A CPT1B CPT2 DGAT1 DGAT2 LIPA LIPC LIPE LIPF LIPG LPL MGLL MOGAT1 MOGAT2 MOGAT3
MTTP P4HB PLB1 PNLIP PNLIPRP1 PNLIPRP2 PNPLA3 PNPLA4 SLC27A1
